Organism: Homo sapiens
Source: DSigDB
Evidence: approved drug, ChEMBL activity

Targets (1):
- IDH1 (isocitrate dehydrogenase (NADP(+)) 1): Potency 8912.5 nM; Potency 35481.3 nM; Potency 16360.1 nM

Compound: mometasone furoate
